H3-H4 histone complex chaperone activity
Schizosaccharomyces pombe, Gene Ontology annotations

A histone chaperone that carries a H3-H4 histone complex.

Identifier: GO:0000510
Synonyms: H3-H4 histone carrier activity
Parent terms: is a histone chaperone activity
Child terms with annotated genes: ATP-dependent H3-H4 histone complex chaperone activity (3)
Aspect: molecular function
Evidence codes: EXP inferred from experiment; IBA biological aspect of ancestor; IC inferred by curator; NAS non-traceable author statement; TAS traceable author statement

Genes annotated directly (15):
- asf1 (histone H3-H4 chaperone Asf1): enables, NAS
- hip1 (histone chaperone Hip1): contributes to, IC (has input hht3)
- hip3 (histone chaperone Hip3): contributes to, IC (has input hht3)
- hip4 (histone H3.3-H4 chaperone, HIR complex subunit Hip4): contributes to, IC (has input hht3)
- mcm2 (MCM DNA helicase complex subunit Mcm2): enables, EXP (part of DNA replication-dependent chromatin assembly) PMID:38285941
- mis16 (histone H4 chaperone, CENP-A recruiting complex CENP-A chaperone Mis16): enables, EXP (has input hhf1) PMID:29804820; EXP (has input hhf3) PMID:29804820; EXP (has input hhf2) PMID:29804820
- mrc1 (claspin): enables, EXP (part of DNA replication-dependent chromatin assembly) PMID:39094570
- pcf1 (histone H3-H4 chaperone, CAF assembly factor (CAF-1) complex subunit A Pcf1): enables, EXP (has input hhf1) PMID:38376141; EXP (has input hht1) PMID:38376141; EXP (has input hht3) PMID:38376141; EXP (has input hhf3) PMID:38376141; 3 more
- pcf2 (CAF assembly factor complex subunit B Pcf2): enables, IC
- pcf3 (CAF assembly factor complex subunit B Pcf3): enables, IC
- prw1 (histone chaperone, Clr6 and Rpd3L complex subunit Prw1): enables, TAS PMID:33130996
- rtt106 (histone H3.3 H4 heterotetramer chaperone Rtt106): enables, IC (part of transcription elongation-coupled chromatin remodeling)
- slm9 (histone H3.3-H4 chaperone, HIR complex WD repeat subunit Hip2): contributes to, IC (has input hht3)
- spt2 (histone H3-H4 chaperone Spt2): enables, IC (part of transcription elongation-coupled chromatin remodeling)
- spt6 (transcription elongation factor Spt6): enables, IC (part of transcription elongation-coupled chromatin remodeling)

Further genes annotated to more specific terms (2):
- fft3 (protein Fft3)
- abo1 (ATPase histone chaperone Abo1)
